CSN3 (Homo sapiens): relations recorded in MSigDB transcription factor motif sets

CSN3 has its expression controlled by STAT5A; STAT5B.